# DMRTB1 (DMRT like family B with proline rich C-terminal 1)

Organism: Homo sapiens
Source: ChEA3 tissue library, endocrine glands
Content: genes co-expressed with the factor in samples of this tissue

Co-expressed genes (300):
RP11-428F18.2, RP11-76H14.2, MEIKIN, SEMG2, MTCYBP22, TSPO2, CT45A6, TRIM10, TRBV5-1, RP11-47F1.1, CD46P1, BTNL2, RP11-363H12.1, CCRL2, COPS8P2, ARG1, CIBAR1P1, VN1R48P, RP11-42O15.2, RP11-700F16.2, AC136612.1, GS1-542M4.3, RAD17P1, PDCL2, CLIC4P1,
RHAG, CR1L, CA8, EPB42, HIGD1AP16, CTC-756D1.1, FTLP15, HNRNPA1P41, GPHA2, SLC25A38P1, RPL12P30, GYPB, SPTA1, SMIM45, NOL4, ABCC13, AC004019.10, H3C4, SLC17A4, SMIM5, SERPINI1, CTD-2313D3.1, CRIP3, BPGM, RP11-147K6.1,
ELOBP1, AC005086.1, EEF1A1P27, RP11-350E12.5, FRG1FP, PTGES3P3, PHOSPHO1, TMCC2, EFCAB8, HBM, IPO8P1, SDCBPP3, RP11-791G16.2, LINC03040, GYPA, AC019129.1, ESX1, RP11-64D22.1, PAX4, SLC22A4, H1-12P, GPR22, TMCO5B, RP11-347H15.5, RPLP0P7,
HMBS, ABCG2, CCDC174, RPL7P24, UBBP5, TCP11L2, AL031664.1, DYDC2, NFE2, KLHL34, CT47A12, RP1-102E24.1, RP11-270C12.3, ZCWPW1, ZNF746, DPM2, GRAP2, NLRP7, IBA57, ICAM4, RP11-1018J11.1, GIP, ERMAP, PIM1, RP1-99E18.2,
ERICH3, HOXB5, ACTG1P21, AHSP, NKPD1, FTH1P20, NDUFB4P11, AIRE, ELAVL3, IQCF1, RP11-134E15.2, ASAH2, ST6GALNAC1, LYL1, OR8B5P, AC074121.4, NPM1P39, ZNF23, GSKIP, SIRT7, DPCD, RP11-402J6.3, RSPH9, RP11-82H13.2, CISD2,
HOXB13, VWCE, FAM182B, NPM1P25, MLLT3, CYP1A2, RP11-218E15.1, RNF19A, ACSL6, GPR146, RPL30P4, AC007040.11, SLC8A2, CCNYL2, ZNF732, USP15, VCF2, ZNF560, ACTBP1, RP11-55K22.2, FECH, SOX6, SACK1E, SULT1C5P, NPFF,
MAP2K3, SMIM1, TMIE, CAGE1, RP11-364B6.2, ARL4AP1, RP11-254A17.1, GYPE, RP3-507I15.1, TUBBP6, TNRC18P3, ERICH1, ACHE, H2AZP3, TCEAL6, NPRL3, AL513412.1, RP11-548H18.2, GAB1, HBQ1, FAM162B, RPL13AP25, SLC4A1, ANKRD9, TMEM200B,
RPS3AP25, SDE2, HERC2P9, CTD-3092A11.1, USP6, MOSPD1, DYNC1LI1, PPIAP31, MPP1, TTBK1, RP13-492C18.2, GATA1, RP3-468K18.7, GABARAPL2, GID8, CASP10, NKD2, CNGB1, CYP4X1, MOB1B, RP11-571F15.2, ZNF517, CCDC66, XPO7, AC074141.3,
CCNDBP1, SEPSECS, SORBS1, ZMYM6, YPEL3, WDR46, ELOA2, CCDC13, OSBP2, MIGA1, ANKRD55, NMUR1, HECTD3, DCUN1D1, ZNF80, TRAPPC6B, CEP250, INTS6L, RAB3IL1, ARL4A, BMP2K, PRORY, TMEM131L, F2RL2, BCL2L1,
TERF2IP, SLC6A9, CTC-340A15.1, OR4A14P, RPL31P11, TAT, AC092155.1, FBXO9, TRIM23, RP3-454G6.2, CYP4F62P, CNNM1, DCK, ZNRD2, CDX1, DCAF12, NFIX, MED21, ZNF534, PPP2R2C, ACTL11P, CNTD1, KRIT1, COL19A1, PPIAL4G,
OTC, SLC25A37, EDA2R, PRR5-ARHGAP8, GRIN2B, ASB7, ACSBG1, KSR2, FLACC1, MARCHF2, TBCC, SLC7A3, RP11-466F5.6, CHURC1, SVBP, MAU2, SHD, RPS6KA6, MFSD2B, H2BC19P, RBP7, PIM2, HSPB9, SERPINB5, PDCD2,
TESPA1, IGSF9, BHMT, BLVRB, RP11-570G20.1, TRIM71, CDH8, CEACAM22P, DPEP3, MORN4, RPLP1P6, TBCEL, HBG1, RTCB, DNAAF6, NUDT11, RILP, RNF182, USP32P2, NPIPB11, TPRXL, ATOSB, RP11-697N18.3, SOD1P3, MED23
